Organism: Homo sapiens
Source: Gene Ontology annotations
Aspect: molecular function
Evidence codes: IDA direct assay

Genes annotated directly (1):
- NR0B1 (nuclear receptor subfamily 0 group B member 1): enables, IDA PMID:9384387

GO term: DNA hairpin binding
Binding to a DNA region containing a hairpin. A hairpin structure forms when a DNA strand folds back on itself and intrachain base pairing occurs between inverted repeat sequences.
Identifier: GO:0032448
Parent terms: is a DNA secondary structure binding
